# DUSP19

Organism: Homo sapiens
Source: Harmonizome dataset DEPOD Substrates of Phosphatases
Set type: phosphatase
Association: substrate-phosphatase associations from curation of literature and protein informatics databases
Measurement: association by data aggregation

dual specificity phosphatase 19. Dual-specificity phosphatases (DUSPs) constitute a large heterogeneous subgroup of the type I cysteine-based protein-tyrosine phosphatase superfamily. DUSPs are characterized by their ability to dephosphorylate both tyrosine and serine/threonine residues. They have been implicated as major modulators of critical signaling pathways. DUSP19 contains a variation of the consensus DUSP C-terminal catalytic domain, with the last serine residue replaced by alanine, and lacks the N-terminal CH2 domain found in the MKP (mitogen-activated protein kinase phosphatase) class of DUSPs (see MIM 600714) (summary by Patterson et al., 2009 [PubMed 19228121]).[supplied by OMIM, Dec 2009] (NCBI Entrez Gene Database, 142679)

Genes (1):
MAPK9

Link: http://www.koehn.embl.de/depod/showp.php?gene=DUSP19
